GO Biological Process GeneRIF
Organism: Drosophila melanogaster
Source: FlyEnrichr
Each entry lists genes linked to the term through PubMed papers that mention both.

MTPAP, Lrpprc2, pn, Parp1, bsf, Suv3, TFAM, Nmnat (mitochondrial mRNA catabolic process (GO:0000958))
192347, Sirt4, Col4a1, Hsp22, foxo, Fer2, Rift (mitochondrial protein catabolic process (GO:0035694))
ecp, Parp1, Thor, Col4a1, RNaseZ, Ddx1, Suv3 (mitochondrial protein processing (GO:0034982))
Pgam5, Thor, Col4a1, DJ-1alpha, Fer2, Rift, Idh, foxo (mitochondrion inheritance (GO:0000001))
ewg, Pink1, ft, Dref, cnn, Opa1, ATPsynF (mitochondrion organization (GO:0007005))
Drp1, Col4a1, park, Pink1 (mitophagy (GO:0000423))
p115, Su(var)205, Cdk1, grp, lok, Mcm10, BubR1, gwl (mitotic DNA replication checkpoint (GO:0033314))
192347, Orc6, pita, Orc4, E2f1, rec (mitotic DNA replication initiation (GO:1902975))
rdgB, sau, Rop, polo, Rab1 (mitotic cleavage furrow ingression (GO:1990386))
Hmr, Lhr, Blm, msps, Fancm (mitotic recombination (GO:0006312))
SA1, aust, Nap1, Mps1, tws, san, vtd (mitotic sister chromatid cohesion (GO:0007064))
aust, ens, polo, HP1e, Mps1, gwl, vtd, san (mitotic sister chromatid segregation (GO:0000070))
twz, TfAP-2, Vmat (monoamine transport (GO:0015844))
par-1, hop, baz, wg, BEAF-32, Rho1, Stat92E, bsk (morphogenesis of an epithelial fold (GO:0060571))
Grip84, mio, cort, Mcm10, Nup44A, ftz-f1, Tctp (multicellular organism reproduction (GO:0032504))
mir-305, ari-1, wg, beat-Ia, Sidpn, Notum, park, MCU (muscle cell development (GO:0055001))
N, eya, Dg, abd-A, Rab11, tin, mRpL34 (muscle cell fate specification (GO:0042694))
mir-9a, Mlc-c, sqh, up, Rab2 (muscle contraction (GO:0006936))
Cf2, Rab2, tum, HLH54F, CaMKII, Mef2 (muscle fiber development (GO:0048747))
DAAM, Actn, up, Mhc, Zasp52, Fhos, Smn (muscle thin filament assembly (GO:0071689))
aop, Cf2, mib2, Pkn, Mef2, knon, Rok (muscle tissue morphogenesis (GO:0060415))
192347, dia, ena, cno, pyd, ncd, DAAM, Mhc (myosin filament assembly (GO:0031034))
192347, l(2)gl, sau, dia, fln, unc-45 (myosin filament organization (GO:0031033))
Ubx, Dad, scw, dpp (negative regulation of BMP signaling pathway by negative regulation of BMP secretion (GO:0038056))
Jra, pirk, dnr1, Rel, Drice, Dredd (negative regulation of NF-kappaB transcription factor activity (GO:0032088))
B-H2, B-H1, wg, BEAF-32, hpo, yki (negative regulation of R8 cell differentiation (GO:0045680))
Bap170, Pkn, Egfr, rho, pbl (negative regulation of Rho protein signal transduction (GO:0035024))
192347, Tep4, PGRP-LC, Rel, zfh1, Fur1 (negative regulation of Toll signaling pathway (GO:0045751))
CkIalpha, pbl, nmo, Apc2, Tnks, gish, wg (negative regulation of Wnt signaling pathway (GO:0030178))
Tis11, dpp, daw, pirk, PGRP-LA, PGRP-LC, CecA1 (negative regulation of antimicrobial peptide production (GO:0002785))
Pink1, sesB, Sesn, DCP1, mTor (negative regulation of autophagy of mitochondrion (GO:1903147))
EcR, en, Dcr-2, Gem3, E(z), AGO2, pzg (negative regulation of chromatin silencing (GO:0031936))
chinmo, EcR, Rho1, Khc, pav, 47092 (negative regulation of dendrite morphogenesis (GO:0050774))
usp, CrebB, EcR, lov, pzg, foxo (negative regulation of eating behavior (GO:1903999))
Pvr, Osi21, Egfr, mop, Rab11 (negative regulation of endocytic recycling (GO:2001136))
Pvr, Socs36E, EcR, apt, yki, awd, shi, dome (negative regulation of epithelial cell migration (GO:0010633))
B-H2, B-H1, dpp, EcR, Bap170, BEAF-32, hpo, Egfr (negative regulation of eye photoreceptor cell development (GO:0042480))
usp, CrebB, EcR, lov, pzg, foxo (negative regulation of feeding behavior (GO:2000252))
N, Su(H), Act42A, CtBP, H, gro, heph (negative regulation of fusion cell fate specification (GO:0035157))
sgg, CrebB, tim, Mef2, myo (negative regulation of glycogen biosynthetic process (GO:0045719))
